Organism: Rattus norvegicus
Source: Gene Ontology annotations
Aspect: biological process
Evidence codes: IDA direct assay

Genes annotated directly (1):
- Efemp1 (EGF-like fibulin extracellular matrix protein 1): involved in, IDA PMID:18803302

Further genes annotated to more specific terms (27):
Atp1b2 Bmerb1 Ccr2 Cers2 Crkl Csf1 Cx3cl1 Cx3cr1 Fas Fgf9 Fubp1 Gpr183 Grin1 Idh2 Lrp1 Mir182 Mir221 Mir222 Ntm P2rx4 P2ry12 Ptger2 Ptprz1 Stap1 Tiam1
Trem2 Vim

GO term: regulation of glial cell migration
Any process that modulates the frequency, rate or extent of glial cell migration.
Identifier: GO:1903975
Synonyms: regulation of glia cell migration
Parent terms: is a regulation of cell migration
Regulates: regulates glial cell migration
Child terms with annotated genes: regulation of Schwann cell migration (13); negative regulation of glial cell migration (8); positive regulation of glial cell migration (17); regulation of microglial cell migration (8); regulation of astrocyte chemotaxis (2)
